positive regulation of cell maturation
Mus musculus, Gene Ontology annotations

Any process that activates or increases the frequency, rate or extent of cell maturation.

Identifier: GO:1903431
Synonyms: up regulation of cell maturation; up-regulation of cell maturation; upregulation of cell maturation
Parent terms: is a positive regulation of cell development; is a regulation of cell maturation
Regulates: positively regulates cell maturation
Child terms with annotated genes: positive regulation of neuron maturation (7); positive regulation of oocyte maturation (3); positive regulation of sperm capacitation (2)
Aspect: biological process
Evidence codes: IMP mutant phenotype; ISO sequence orthology

Genes annotated directly (2):
- Runx1 (runt related transcription factor 1): acts upstream of or within, IMP PMID:24582971
- Clec7a (C-type lectin domain family 7, member a): involved in, ISO

Further genes annotated to more specific terms (12):
Adam7 Aurka Bcl2 Bnc1 Grip2 Map3k13 Mtor Ngf Opa1 Ret Sirt2 Tmprss12
